# meiotic chromosome segregation

Organism: Macaca mulatta
Source: Gene Ontology annotations
Aspect: biological process
Evidence codes: IBA biological aspect of ancestor; IEA electronic annotation

The process in which genetic material, in the form of chromosomes, is organized into specific structures and then physically separated and apportioned to two or more sets during M phase of the meiotic cell cycle.

Genes annotated directly (3):
- SGO1 (shugoshin 1): involved in, IEA
- NUF2 (NUF2 component of NDC80 kinetochore complex): involved in, IBA
- SMC4 (structural maintenance of chromosomes 4): involved in, IBA

Further genes annotated to more specific terms (46):
- A0A1D5RJ78
- BAG6 (BAG cochaperone 6)
- C1H1orf146 (chromosome 1 C1orf146 homolog)
- C7H14orf39 (chromosome 7 C14orf39 homolog)
- DDB1 (damage specific DNA binding protein 1)
- ESPL1 (extra spindle pole bodies like 1, separase)
- FARSA (phenylalanyl-tRNA synthetase subunit alpha)
- FBXO47 (F-box protein 47)
- HORMAD1 (HORMA domain containing 1)
- HORMAD2 (HORMA domain containing 2)
- IHO1 (interactor of HORMAD1 1)
- KASH5 (KASH domain containing 5)
- KNL1 (kinetochore scaffold 1)
- LOC703593
- LOC716070
- M1AP (meiosis 1 associated protein)
- MAJIN (membrane anchored junction protein)
- MEI4 (meiotic double-stranded break formation protein 4)
- MEIOB (meiosis specific with OB-fold)
- MEIOC (meiosis specific with coiled-coil domain)
- MSH5 (mutS homolog 5)
- NDC80 (NDC80 kinetochore complex component)
- PSMC3IP (PSMC3 interacting protein)
- PTTG1 (PTTG1 regulator of sister chromatid separation, securin)
- RNF212 (ring finger protein 212)
- RNF212B (ring finger protein 212B)
- SGO2 (shugoshin 2)
- SHOC1 (shortage in chiasmata 1)
- SIRT7 (sirtuin 7)
- SKA1 (spindle and kinetochore associated complex subunit 1)
- SKA2 (spindle and kinetochore associated complex subunit 2)
- SKA3 (spindle and kinetochore associated complex subunit 3)
- SPATA22 (spermatogenesis associated 22)
- SUN1 (Sad1 and UNC84 domain containing 1)
- SYCE1 (synaptonemal complex central element protein 1)
- SYCE1L (synaptonemal complex central element protein 1 like)
- SYCE3 (synaptonemal complex central element protein 3)
- SYCP1 (synaptonemal complex protein 1)
- TERB1 (telomere repeat binding bouquet formation protein 1)
- TERB2 (telomere repeat binding bouquet formation protein 2)
- TEX11 (testis expressed 11)
- TEX12 (testis expressed 12)
- TEX15 (testis expressed 15, meiosis and synapsis associated)
- TRIP13 (thyroid hormone receptor interactor 13)
- WASHC5 (WASH complex subunit 5)
- ZWINT (ZW10 interacting kinetochore protein)

Identifier: GO:0045132
Parent terms: is a nuclear chromosome segregation; is a meiotic cell cycle process; part of meiotic nuclear division
Child terms with annotated genes: male meiosis chromosome segregation (3); homologous chromosome segregation (37); meiotic chromosome separation (2); meiotic metaphase chromosome alignment (2); meiotic spindle assembly (6)
